CCNB1 (Homo sapiens): relations recorded in curated interaction databases

CCNB1 interacts with AKR7A2 (IntAct/BioGRID) [PMID 26496610]; ALKBH8 (IntAct/BioGRID) [PMID 26496610]; ANAPC1 (BioGRID) [PMID 35440621]; ANAPC10 (BioGRID) [PMID 25750436]; ANAPC11 (BioGRID) [PMID 23708605]; ANAPC4 (BioGRID) [PMID 20733055, 21336306, 25750436]; AP2A1 (BioGRID/HPRD) [PMID 12775724, 35831314]; ARID4A (BioGRID) [PMID 21148318]; ASXL2 (BioGRID) [PMID 26496610]; ATF2 (BIND) [PMID 15546613]; BCL2L11 (BioGRID) [PMID 21924351, 22071694]; BCLAF1 (BioGRID) [PMID 27030811]; BRCA1 (BIND/BioGRID/HPRD) [PMID 9244350, 23246971]; BRCA2 (BioGRID) [PMID 26387543]; BTG2 (BioGRID) [PMID 15788397]; BTRC (BioGRID) [PMID 25149538]; C1QC (BioGRID) [PMID 33961781]; C9orf78 (BioGRID) [PMID 35241646]; CAND1 (IntAct/BioGRID) [PMID 21145461]; CCAR1 (BioGRID) [PMID 27030811]; CCDC6 (BioGRID) [PMID 25885523, 35384245]; CCNA2 (IntAct/BioGRID) [PMID 23397142, 35831314]; CCNB1IP1 (IntAct/BioGRID/HPRD) [PMID 12612082]; CCNB2 (IntAct/BioGRID) [PMID 19879842, 26344197]; CCNF (BIND/BioGRID/HPRD) [PMID 10716937, 36114006].
CCNB1 interacts with CCNH (BioGRID) [PMID 33961781]; CDC14A (BioGRID) [PMID 16784539]; CDC16 (BioGRID) [PMID 20733055]; CDC20 (BIND/BioGRID) [PMID 11562349, 11804586, 12956947, 14701726, 15916961, 17360335 and 29 more]; CDC25A (IntAct/DIP/BioGRID/HPRD) [PMID 1836978, 23397142, 27432908, 28675297]; CDC25B (BioGRID) [PMID 21558810, 27432908]; CDC25C (BioGRID/HPRD) [PMID 8402895, 10864927]; CDC27 (BioGRID) [PMID 12097298, 16479161, 16921029, 20733055, 25750436, 32076268 and 1 more]; CDC34 (BioGRID) [PMID 29973362]; CDC5L (IntAct/BioGRID) [PMID 20467437]; CDC6 (BIND/BioGRID) [PMID 10339564, 16109380]; CDH1 (BioGRID) [PMID 34942119]; CDK1 (BIND/IntAct/DIP/BioGRID/HPRD) [PMID 1833185, 2570636, 7799941, 8070405, 8397206, 8397207 and 61 more]; CDK2 (IntAct/BioGRID) [PMID 7799941, 9891079, 10995390, 18471975, 20733051, 23455922 and 8 more]; CDK3 (IntAct/BioGRID) [PMID 27030811, 28514442]; CDK5 (IntAct/BioGRID) [PMID 23455922, 23602568, 25852190, 26186194, 28514442, 32707033 and 3 more]; CDK7 (IntAct/BioGRID) [PMID 11113184, 26186194, 28514442, 33961781]; CDKN1A (BIND/IntAct/BioGRID/HPRD) [PMID 8662825, 11559705, 15251430, 16082198, 17679094, 23443559 and 4 more]; CDKN1B (IntAct/BioGRID/HPRD) [PMID 8756624, 25483085, 26496610, 31822694, 33961781, 34591612]; CDKN1C (BioGRID) [PMID 30674583, 33961781]; CDT1 (BioGRID) [PMID 14993212]; CEP128 (IntAct/BioGRID) [PMID 26638075]; CEP162 (IntAct/BioGRID) [PMID 26638075]; CEP170 (IntAct/BioGRID) [PMID 26638075]; CFTR (IntAct) [PMID 36012204].
CCNB1 interacts with CHST15 (IntAct/BioGRID) [PMID 26496610]; CIC (BioGRID) [PMID 29844126]; CKS1B (IntAct/BioGRID) [PMID 18471975, 26496610, 28514442, 30674583, 33961781]; CKS2 (BIND/IntAct/BioGRID) [PMID 15989971, 18471975, 19786724, 26496610, 28514442, 30674583 and 1 more]; CNTRL (IntAct/BioGRID) [PMID 26638075]; CSNK2A1 (BIND) [PMID 15893730]; CSNK2B (BIND/BioGRID) [PMID 15893730, 20372791]; CTDP1 (BIND) [PMID 15893730]; CUX1 (BioGRID) [PMID 20729212]; DCLRE1C (BioGRID) [PMID 17242184]; DCTN1 (IntAct/BioGRID) [PMID 26638075, 34079125]; DCX (BioGRID) [PMID 35952650]; DEDD (IntAct/DIP) [PMID 17283331]; DIAPH3 (BioGRID) [PMID 26344197]; DNMT1 (BioGRID) [PMID 27030811]; DOCK7 (BioGRID) [PMID 33961781]; DPY30 (IntAct/BioGRID) [PMID 30021884]; DR1 (BIND) [PMID 15893730]; DRAP1 (BIND) [PMID 15893730]; DVL2 (BioGRID) [PMID 36398662]; E2F1 (BIND) [PMID 15706352]; E2F2 (BIND) [PMID 15706352]; E2F3 (BIND/BioGRID) [PMID 15706352, 22157815]; E2F4 (BIND) [PMID 11799067, 15525513, 15706352, 15782160]; EEF2K (IntAct) [PMID 18337751].
CCNB1 interacts with EP300 (BioGRID) [PMID 9560267]; EPN1 (BioGRID/HPRD) [PMID 12775724, 35831314]; ERCC3 (BIND) [PMID 15893730]; ERLIN2 (BioGRID) [PMID 27462423]; ESPL1 (BIND/IntAct/BioGRID) [PMID 15989971, 17604273, 24781523, 25750436, 30674583]; EXO1 (BioGRID) [PMID 24705021]; EZH2 (BioGRID) [PMID 27634302]; FAM110D (BioGRID) [PMID 33961781]; FBF1 (IntAct/BioGRID) [PMID 26638075]; FGFR1 (IntAct/BioGRID) [PMID 35384245]; FLNA (BioGRID/HPRD) [PMID 17408621]; FOXM1 (BIND/BioGRID) [PMID 15024056, 15654331, 19737929, 27542221]; FOXO1 (IntAct/BioGRID) [PMID 18408765, 25241761]; FXR1 (IntAct/BioGRID) [PMID 26496610, 29395067]; FZR1 (BIND/IntAct/BioGRID/HPRD) [PMID 11562349, 11598127, 12956947, 14701726, 15916961, 16365295 and 29 more]; GADD45A (BIND/BioGRID) [PMID 12124778]; GADD45B (BIND/BioGRID/HPRD) [PMID 12124778]; GADD45G (BIND/BioGRID/HPRD) [PMID 12124778]; GAPDH (BioGRID) [PMID 16474839]; GAS2L1 (IntAct/BioGRID) [PMID 26186194, 28514442, 33961781]; GFAP (BioGRID) [PMID 33961781]; GORASP1 (HPRD) [PMID 12839990]; GRK2 (DIP) [PMID 19502428]; GRWD1 (BioGRID) [PMID 27030811]; GTF2F1 (BIND) [PMID 15893730].
CCNB1 interacts with H1-1 (BioGRID) [PMID 8397206, 9885575, 10362260, 11836499, 15554878, 22158041]; H1-5 (BioGRID) [PMID 8662825, 20956543]; HDAC1 (BioGRID) [PMID 27030811]; HERC5 (BioGRID/HPRD) [PMID 10581175]; HNRNPLL (BioGRID) [PMID 26344197]; IKZF5 (IntAct/BioGRID) [PMID 28514442, 33961781]; ITPR1 (HPRD) [PMID 16237118]; JUN (BIND/IntAct) [PMID 15546613, 25609649]; KAT5 (HPRD) [PMID 12468530]; KAT6A (IntAct/BioGRID) [PMID 26496610]; KCNK3 (IntAct) [PMID 36012204]; KDM5A (BIND) [PMID 15949438]; KEAP1 (IntAct/BioGRID) [PMID 26496610]; KIF22 (IntAct/BioGRID) [PMID 26496610]; KLC3 (IntAct/BioGRID) [PMID 26496610]; KPNB1 (BioGRID) [PMID 9922449]; LLGL2 (IntAct/BioGRID) [PMID 26496610]; LMBR1L (BioGRID) [PMID 31073040]; LRCH1 (BioGRID) [PMID 33961781]; LRRFIP1 (IntAct/BioGRID) [PMID 28514442, 33961781]; MAD1L1 (BioGRID) [PMID 30674583, 33961781]; MAD2L1BP (BioGRID) [PMID 33961781]; MAP1LC3B (BioGRID) [PMID 33545068]; MAP4 (HPRD) [PMID 7876309]; MARCHF5 (BioGRID) [PMID 23253261].
CCNB1 interacts with MCM5 (BIND) [PMID 16109380]; MED23 (BIND) [PMID 15893730]; MEF2C (HPRD) [PMID 16478538]; MFN1 (BioGRID) [PMID 23253261]; MGMT (BioGRID) [PMID 16226712]; MIF (BioGRID) [PMID 35271311]; MKRN2 (BioGRID) [PMID 32460013]; MNAT1 (BioGRID) [PMID 33961781]; MOK (HPRD) [PMID 10421840]; MYC (BIND) [PMID 15944709]; MYCN (BIND) [PMID 16139224]; NACC1 (BioGRID) [PMID 33961781]; NCBP1 (IntAct/BioGRID) [PMID 26496610]; NDC80 (BioGRID) [PMID 22939629]; NGB (IntAct/BioGRID) [PMID 28514442, 33961781]; NIN (IntAct/BioGRID) [PMID 26638075]; NUMA1 (BioGRID) [PMID 30674583]; NUMB (HPRD) [PMID 12775724]; OFD1 (IntAct/BioGRID) [PMID 26638075]; OGT (BioGRID) [PMID 32994395]; ORC1 (BIND) [PMID 16109380]; ORC2 (BIND) [PMID 16109380]; ORC4 (BIND) [PMID 16109380]; OTUB1 (IntAct/BioGRID) [PMID 26752685]; OTUD7B (BioGRID) [PMID 29973362].
CCNB1 interacts with PARP1 (BioGRID) [PMID 35831314]; PARVA (IntAct/BioGRID) [PMID 28514442, 33961781]; PBK (BioGRID/HPRD) [PMID 15541388, 17512944]; PCM1 (IntAct/BioGRID) [PMID 26638075, 35384245]; PCNA (IntAct/BioGRID/HPRD) [PMID 7903056, 8101826, 11559705, 28514442, 33961781]; PDCD6 (IntAct/BioGRID) [PMID 26496610]; PIN1 (HPRD) [PMID 9499405]; PKMYT1 (IntAct/BioGRID/HPRD) [PMID 10373560, 23397142, 26496610, 32707033, 33961781, 35271311]; PKN2 (BioGRID) [PMID 33961781]; PLEKHA4 (BioGRID) [PMID 31091453]; PLK1 (BIND/IntAct/BioGRID/HPRD) [PMID 11242082, 15735719, 23397142]; POLA1 (BioGRID) [PMID 11259605, 35831314]; POLD1 (BioGRID) [PMID 35831314]; POLR2A (BIND) [PMID 15899964]; POLR2D (BIND) [PMID 15893730]; PPIG (HPRD) [PMID 15016823]; PPP1CA (BioGRID) [PMID 17274640]; PPP1CB (BioGRID) [PMID 17274640]; PPP1CC (BioGRID) [PMID 17274640]; PRC1 (BioGRID) [PMID 9885575]; PRDX1 (IntAct/BioGRID) [PMID 26496610]; PRDX3 (IntAct/BioGRID) [PMID 26496610]; PRKDC (BioGRID) [PMID 26221070]; PRKN (BioGRID) [PMID 26387737, 35256949]; PRPSAP2 (IntAct/BioGRID) [PMID 28514442, 33961781].
CCNB1 interacts with PSMA6 (BioGRID) [PMID 22158041]; PSMC3IP (BioGRID) [PMID 35271311]; PTCH1 (BIND/IntAct/DIP/BioGRID/HPRD) [PMID 9926943, 11331587, 15592520, 19502428]; PTGR3 (IntAct/BioGRID) [PMID 28514442, 33961781]; PTMA (BioGRID/HPRD) [PMID 11310559]; PTPDC1 (BioGRID) [PMID 27432908]; RALBP1 (BioGRID/HPRD) [PMID 12775724, 35831314]; RB1 (BIND/BioGRID) [PMID 9315635, 9885575, 15949438]; RBL2 (BIND/BioGRID) [PMID 15525513, 15949438, 33961781]; RECQL4 (BioGRID) [PMID 29229926]; RELA (BioGRID) [PMID 9560267]; REPS2 (HPRD) [PMID 12775724]; RET (IntAct/BioGRID) [PMID 26638075, 35384245]; RHOB (BioGRID) [PMID 34079125]; RHOBTB1 (BIND) [PMID 15949438]; RHOBTB3 (BioGRID) [PMID 24145166]; RMDN3 (BioGRID) [PMID 32877691]; RNASEH2C (BioGRID) [PMID 26344197]; ROR2 (IntAct/BioGRID) [PMID 35384245]; RPA1 (BioGRID) [PMID 8397206, 35831314]; RPA2 (BioGRID) [PMID 35831314]; RPA3 (BioGRID) [PMID 35831314]; RPS14 (BioGRID) [PMID 35952650]; RPS18 (BioGRID) [PMID 27030811]; RPS27A (IntAct/BioGRID) [PMID 23708605, 31814919].
CCNB1 interacts with RPS3 (IntAct/BioGRID) [PMID 26496610]; RPTOR (BioGRID) [PMID 20169205]; RUNX2 (HPRD) [PMID 16407259]; SDHAF2 (BioGRID) [PMID 22939629]; SET (BioGRID) [PMID 16474839]; SIRT1 (IntAct/BioGRID) [PMID 19107194, 34163012]; SIRT7 (BioGRID) [PMID 32711345]; SKP1 (BioGRID) [PMID 33961781]; SKP2 (BioGRID) [PMID 20160477, 33961781]; SLC27A2 (IntAct/BioGRID) [PMID 26496610]; SNW1 (IntAct/BioGRID) [PMID 20467437]; SP1 (BioGRID) [PMID 22266860, 25398907]; SPDYE4 (IntAct) [PMID 35016035]; SPICE1 (IntAct/BioGRID) [PMID 26638075]; SQSTM1 (BioGRID) [PMID 20974803]; SREBF1 (BioGRID) [PMID 16880739]; STAT5A (BIND) [PMID 15735688]; STAU1 (BioGRID) [PMID 27030811, 36232890]; STK38 (BioGRID) [PMID 27030811]; STOM (BioGRID) [PMID 35271311]; SUB1 (BIND) [PMID 15893730]; TAF1 (BIND) [PMID 15899964]; TAPT1 (BioGRID) [PMID 17408621]; TARS3 (IntAct/BioGRID) [PMID 26496610]; TBP (BIND) [PMID 15893730].
CCNB1 interacts with TGFBR2 (BioGRID/HPRD) [PMID 9926943]; TIPARP (BioGRID) [PMID 35439318]; TJP2 (BioGRID) [PMID 34079125]; TLE1 (HPRD) [PMID 12397081]; TLE3 (HPRD) [PMID 12397081]; TNIP2 (BioGRID) [PMID 27609421]; TOP1 (BioGRID) [PMID 35831314]; TP53BP1 (BioGRID) [PMID 20126263]; TP73 (BioGRID) [PMID 12676926]; TRAP1 (BioGRID) [PMID 28678347]; TREX1 (BioGRID) [PMID 28297665]; TRIM28 (BioGRID) [PMID 27030811]; TRIM36 (BioGRID) [PMID 34079125]; TRIM37 (BioGRID) [PMID 32908313]; TRIM67 (BioGRID) [PMID 36215168]; TSC1 (BioGRID/HPRD) [PMID 11444800]; TSC2 (BioGRID) [PMID 11444800]; TSPYL2 (BioGRID) [PMID 18591933]; TULP3 (IntAct/BioGRID) [PMID 23414517]; TUT7 (BioGRID) [PMID 33961781]; UBA52 (IntAct/BioGRID) [PMID 23708605, 31814919]; UBB (IntAct/BioGRID) [PMID 23708605, 31814919]; UBC (IntAct/BioGRID) [PMID 23708605, 31814919]; UBE2D2 (BioGRID) [PMID 11739784]; UBE2K (IntAct/BioGRID) [PMID 20965177].
CCNB1 interacts with UBE2N (BioGRID) [PMID 29973362]; UBE3C (BioGRID) [PMID 26389696]; UBE3D (BioGRID) [PMID 15749827]; UCHL1 (BioGRID) [PMID 31906456]; UCHL3 (BioGRID) [PMID 36142702]; UHRF2 (IntAct/BioGRID) [PMID 21952639]; USP14 (BioGRID) [PMID 27074503, 31474315]; USP22 (BioGRID) [PMID 27030811]; USP37 (BioGRID) [PMID 21596315]; VCP (BioGRID) [PMID 23383273, 23443559]; VIRMA (BioGRID) [PMID 29507755]; VRK3 (BioGRID) [PMID 28927264]; WAC (BioGRID) [PMID 30021153]; WEE1 (BioGRID) [PMID 19858290, 33961781]; XIAP (BioGRID) [PMID 27927753]; XPO1 (BioGRID) [PMID 26673895]; XRCC6 (BioGRID) [PMID 27402161]; ZC3HC1 (BIND/BioGRID) [PMID 16009132, 17389604, 26474281, 28115489]; ZRANB1 (BioGRID) [PMID 35944360].
CCNB1 is in a complex with AP2A1 (CORUM) [PMID 12775724]; CCNA2 (CORUM) [PMID 12006500]; CCNB2 (CORUM) [PMID 7903056]; CCND1 (CORUM) [PMID 7903056]; CCNF (CORUM) [PMID 10716937]; CDK1 (IntAct/CORUM) [PMID 7903056, 8070405, 10716937, 11331587, 12006500, 12124778 and 3 more]; CDKN1A (CORUM) [PMID 7903056]; EPN1 (CORUM) [PMID 12775724]; GADD45A (CORUM) [PMID 12124778]; GADD45B (CORUM) [PMID 12124778]; GADD45G (CORUM) [PMID 12124778]; NUMB (CORUM) [PMID 12775724]; PARP1 (CORUM) [PMID 12006500]; PCNA (CORUM) [PMID 7903056, 12124778]; POLA1 (CORUM) [PMID 12006500]; POLD1 (CORUM) [PMID 12006500]; POLE (CORUM) [PMID 12006500]; PTCH1 (CORUM) [PMID 11331587]; RALBP1 (CORUM) [PMID 12775724]; RFC1 (CORUM) [PMID 12006500]; RFC2 (CORUM) [PMID 12006500]; RPA1 (CORUM) [PMID 12006500]; RPA2 (CORUM) [PMID 12006500]; RPA3 (CORUM) [PMID 12006500]; TOP1 (CORUM) [PMID 12006500].